Organism: Mus musculus
Source: Alliance of Genome Resources disease annotations
Evidence codes: IEA electronic annotation

Associated genes (9):
- H2-Eb2 (histocompatibility 2, class II antigen E beta2): implicated via orthology, IEA based on HLA-DRB1 (Hsa)
- Cftr (CF transmembrane conductance regulator): implicated via orthology, IEA based on CFTR (Hsa)
- Ighe (Immunoglobulin heavy constant epsilon): marker via orthology, IEA based on IGHE (Hsa)
- Ccl17 (C-C motif chemokine ligand 17): marker via orthology, IEA based on CCL17 (Hsa)
- Tnfrsf1a (tumor necrosis factor receptor superfamily, member 1a): implicated via orthology, IEA based on TNFRSF1A (Hsa)
- Tlr9 (toll-like receptor 9): implicated via orthology, IEA based on TLR9 (Hsa)
- Mbl2 (mannose-binding lectin (protein C) 2): implicated via orthology, IEA based on MBL2 (Hsa)
- H2-Eb1 (histocompatibility 2, class II antigen E beta): implicated via orthology, IEA based on HLA-DRB1 (Hsa)
- H2-Ab1 (histocompatibility 2, class II antigen A, beta 1): implicated via orthology, IEA based on HLA-DQB1 (Hsa)

Disease: allergic bronchopulmonary aspergillosis
An aspergillosis that involves an allergic reaction due to the spores of Aspergillus moulds (A. fumigatus), which colonizes the mucus in the airways causing inflammation. The disease has symptom cough, has symptom wheezing and has symptom fever.
Identifier: DOID:13166
Synonyms: allergic bronchopulmonary aspergilloses; pulmonary aspergillus disease
Parent terms: is a invasive aspergillosis; is a respiratory allergy
